# positive regulation of skeletal muscle satellite cell proliferation

Organism: Gallus gallus
Source: Gene Ontology annotations
Aspect: biological process
Evidence codes: ISS sequence or structural similarity

Any process that activates or increases the frequency, rate or extent of skeletal muscle satellite cell proliferation.

Genes annotated directly (1):
- GPC1 (glypican 1): involved in, ISS

Identifier: GO:1902724
Synonyms: up regulation of satellite cell proliferation; up-regulation of satellite cell proliferation; upregulation of satellite cell proliferation
Parent terms: is a regulation of skeletal muscle satellite cell proliferation; is a positive regulation of skeletal muscle cell proliferation
Regulates: positively regulates skeletal muscle satellite cell proliferation
